Organism: Schizosaccharomyces pombe
Source: PomBase single-locus phenotype annotations

Genes whose perturbation gives this phenotype (2):
- rqh1 (RecQ type DNA helicase Rqh1): rqh1-G804D (amino_acid_mutation, Not assayed or wild type, Western blot assay) PMID:32541066
- mrc1 (claspin): mrc1-K235E,K236E (amino_acid_mutation, Not assayed or wild type, Flow cytometry data) PMID:26201080

Phenotype: normal S-phase DNA damage checkpoint during cellular response to methyl methanesulfonate
A cell cycle checkpoint phenotype in which the S-phase DNA damage checkpoint (also known as the intra-S phase DNA damage checkpoint) is normal (i.e. indistinguishable from wild type) when the cell is exposed to methyl methanesulfonate. The S phase DNA damage checkpoint slows progression through S phase in response to DNA damage.
Identifier: FYPO:0006605
Synonyms: normal intra-S phase DNA damage checkpoint during cellular response to methyl methanesulfonate; normal mitotic S-phase DNA damage checkpoint during cellular response to methyl methanesulfonate; normal S-phase DNA damage checkpoint activation during cellular response to methyl methanesulfonate; normal S-phase DNA damage checkpoint during cellular response to methyl methanesulfonate during mitotic cell cycle; normal S-phase DNA damage checkpoint during cellular response to methyl methanesulfonate during vegetative growth; normal S-phase DNA damage checkpoint during cellular response to MMS
Parent terms: is a normal S-phase DNA damage checkpoint; is a normal mitotic cell cycle regulation during cellular response to methyl methanesulfonate
